Organism: Rattus norvegicus
Source: miEAA, miRWalk GO mature

microRNAs (6):
rno-miR-145-5p rno-miR-1-3p rno-miR-31a-5p rno-miR-206-3p rno-miR-9a-5p rno-miR-320-3p

microRNA set: GO0043388 positive regulation of dna binding
